VINFLUNINE
Homo sapiens, Probes & Drugs

Targets (15):
- TUBB6 (tubulin beta 6 class V): inhibitor; drug target
- TUBB1 (tubulin beta 1 class VI): inhibitor; drug target
- TUBA1A (tubulin alpha 1a): inhibitor; drug target
- TUBB (tubulin beta class I): inhibitor
- TUBA3E (tubulin alpha 3e): inhibitor; drug target
- TUBB3 (tubulin beta 3 class III): inhibitor; drug target
- TUBA4A (tubulin alpha 4a): inhibitor; drug target
- TUBA3C (tubulin alpha 3c): inhibitor; drug target
- TUBB2A (tubulin beta 2A class IIa): inhibitor; drug target
- TUBB4A (tubulin beta 4A class IVa): inhibitor; drug target
- TUBA1C (tubulin alpha 1c): inhibitor; drug target
- TUBB4B (tubulin beta 4B class IVb): inhibitor; drug target
- TUBA1B (tubulin alpha 1b): inhibitor; drug target
- TUBB2B (tubulin beta 2B class IIb): inhibitor; drug target
- TUBB8 (tubulin beta 8 class VIII): inhibitor; drug target
